Gene set: Stevens-Johnson syndrome
Species: Homo sapiens
Database: Enrichr library Rare Diseases GeneRIF Gene Lists
Set type: genes associated with a disease
Resource: https://www.ncbi.nlm.nih.gov/gene/about-generif

Genes (55):
IL4, IL13, HLA-A, TNF, PSORS1C1, RIPK3, HSPA1A, GSTM1, HLA-DRB1, HSPA1L, FAS, DEFA3, HLA-C, HLA-B, EZH2, KLRC2, CYP2C9, TNFSF10, IFNG, NOS2, ANXA1, CYP2C8, TLR9, CYP1A2, DEFA1,
MMP9, IKZF1, MPO, MMP2, KLRD1, REC114, CYP3A4, HLA-DQB1, RUNX1, MIR124-1, TLR2, PTGER3, NAT2, SCN1A, PDCD1, CYP2B6, EPHX1, MLKL, FASLG, MIR18A, IL4R, FPR1, HCP5, TRAF3IP2, TLR3,
NFKBIZ, CCL17, CYP2C19, GNLY, ESM1
